DNA methylation-dependent heterochromatin formation (GO:0006346)
Homo sapiens, miEAA, GO Annotations indirect mature

microRNAs (120):
hsa-miR-508-5p, hsa-miR-3672, hsa-miR-193b-3p, hsa-miR-9-5p, hsa-miR-6864-3p, hsa-miR-199b-5p, hsa-miR-5699-3p, hsa-miR-202-3p, hsa-miR-22-3p, hsa-miR-766-3p, hsa-miR-4793-3p, hsa-miR-607, hsa-miR-224-5p, hsa-miR-23b-3p, hsa-miR-339-5p, hsa-miR-128-3p, hsa-miR-337-3p, hsa-miR-181b-5p, hsa-miR-126-5p, hsa-miR-323a-5p, hsa-let-7e-5p, hsa-miR-4678, hsa-miR-331-3p, hsa-miR-331-5p, hsa-miR-19a-3p,
hsa-let-7f-5p, hsa-miR-202-5p, hsa-miR-4252, hsa-miR-205-3p, hsa-miR-7703, hsa-miR-4446-3p, hsa-miR-98-5p, hsa-miR-34a-5p, hsa-miR-346, hsa-miR-155-5p, hsa-miR-449b-5p, hsa-miR-548at-5p, hsa-miR-6895-3p, hsa-miR-6776-5p, hsa-let-7b-5p, hsa-let-7c-5p, hsa-miR-6736-5p, hsa-miR-192-5p, hsa-miR-4746-3p, hsa-miR-520c-3p, hsa-let-7d-5p, hsa-miR-4741, hsa-miR-181a-5p, hsa-miR-132-3p, hsa-miR-877-3p,
hsa-miR-1262, hsa-miR-632, hsa-miR-24-3p, hsa-miR-1914-5p, hsa-miR-4500, hsa-miR-6849-3p, hsa-miR-873-3p, hsa-miR-138-2-3p, hsa-miR-874-3p, hsa-miR-6801-5p, hsa-miR-6512-3p, hsa-miR-4795-3p, hsa-miR-221-5p, hsa-miR-92a-3p, hsa-miR-769-5p, hsa-miR-215-5p, hsa-miR-30a-5p, hsa-miR-543, hsa-let-7i-5p, hsa-let-7g-5p, hsa-miR-34a-3p, hsa-miR-138-5p, hsa-miR-4504, hsa-miR-373-3p, hsa-miR-216a-5p,
hsa-miR-4288, hsa-miR-615-3p, hsa-miR-221-3p, hsa-miR-92b-3p, hsa-miR-4675, hsa-miR-199a-5p, hsa-miR-124-3p, hsa-miR-671-5p, hsa-miR-147b-3p, hsa-miR-4458, hsa-miR-4421, hsa-miR-186-5p, hsa-let-7a-5p, hsa-miR-6748-3p, hsa-miR-155-3p, hsa-miR-29c-3p, hsa-miR-520h, hsa-miR-6742-3p, hsa-miR-5001-3p, hsa-miR-1288-5p, hsa-miR-375-3p, hsa-miR-181c-5p, hsa-miR-5586-3p, hsa-miR-126-3p, hsa-miR-302a-3p,
hsa-miR-6811-3p, hsa-miR-574-5p, hsa-miR-4701-3p, hsa-miR-4474-5p, hsa-miR-661, hsa-miR-6720-5p, hsa-miR-142-5p, hsa-miR-200c-3p, hsa-miR-133b, hsa-miR-6867-5p, hsa-miR-16-5p, hsa-miR-19b-3p, hsa-miR-618, hsa-miR-204-5p, hsa-miR-3154, hsa-miR-7-5p, hsa-miR-3120-5p, hsa-miR-449a, hsa-miR-32-5p, hsa-miR-217-5p
